GO term: glucan 1,4-alpha-glucosidase activity
Species: Xenopus tropicalis
Database: Gene Ontology annotations
Description: Catalysis of the hydrolysis of terminal (1->4)-linked alpha-D-glucose residues successively from non-reducing ends of the chains with release of beta-D-glucose.
Identifier: GO:0004339
Synonyms: glucoamylase activity
Parent terms: is a alpha-glucosidase activity
Aspect: molecular function
Evidence codes: IEA electronic annotation

Genes annotated directly (3):
- gabpb1 (GA binding protein transcription factor subunit beta 1): enables, IEA
- gabpb2 (GA binding protein transcription factor subunit beta 2): enables, IEA
- sap130 (Sin3A associated protein 130kDa): enables, IEA
